Compound: GLIPIZIDE
Species: Homo sapiens
Database: DGIdb

Targets (7):
- ABCC8 (ATP binding cassette subfamily C member 8): blocker; ChEMBL
- G6PD (glucose-6-phosphate dehydrogenase): FDA, PharmGKB
- KCNJ1 (potassium inwardly rectifying channel subfamily J member 1): TEND, TdgClinicalTrial
- KCNJ10 (potassium inwardly rectifying channel subfamily J member 10): TTD
- KCNJ11 (potassium inwardly rectifying channel subfamily J member 11): blocker; ChEMBL
- NOS1AP (nitric oxide synthase 1 adaptor protein): PharmGKB
- SLC2A4 (solute carrier family 2 member 4): NCI
